# abnormal cerebellar granule cell precursor proliferation

Organism: Mus musculus
Source: Mouse Genome Informatics, Mammalian Phenotype annotations of single-gene genotypes

any anomaly in the ability of a cerebellar granule cell precursor population to undergo rapid expansion by cell division

Genes whose perturbation gives this phenotype (1):
- Zfp423 (zinc finger protein 423): Zfp423<tm1Reed>/Zfp423<tm1Reed> PMID:17524391

Further genes annotated to more specific terms (3):
- Chmp1a (charged multivesicular body protein 1A)
- Rora (RAR-related orphan receptor alpha)
- Skor2 (SKI family transcriptional corepressor 2)

Identifier: MP:0009968
Parent terms: is a abnormal neuron proliferation
Child terms with annotated genes: decreased cerebellar granule cell precursor proliferation (3)
